polynucleotide 5'-phosphatase activity (GO:0004651)
Mus musculus, miEAA, GO Annotations indirect mature

microRNAs (12):
mmu-miR-1930-5p mmu-miR-223-3p mmu-miR-3069-5p mmu-miR-34a-5p mmu-miR-34b-5p mmu-miR-34c-5p mmu-miR-449a-5p mmu-miR-449b mmu-miR-449c-5p mmu-miR-504-5p mmu-miR-743a-3p mmu-miR-743b-3p
